peeling skin syndrome 1
Rattus norvegicus, Rat Genome Database disease ontology annotations

A peeling skin syndrome that has material basis in homozygous mutation in the CDSN gene on chromosome 6p21.33.

Identifier: DOID:0070520
Synonyms: generalized inflammatory peeling skin syndrome; inflammatory peeling skin syndrome; peeling skin syndrome type B; PSS1
Parent terms: is a peeling skin syndrome
Evidence codes: ISO sequence orthology

Genes annotated directly (2):
- Cdsn (corneodesmosin): ISO from OMIM
- Tgm5 (transglutaminase 5): ISO from ClinVar
